# SRCAP (Snf2 related CREBBP activator protein)

Organism: Homo sapiens
Source: GTRD 20.06
Method: at least one ChIP-seq meta-cluster of the factor in the promoter, -1000 to +100 bp from the transcription start site

Bound genes (2486):
A2ML1, ABCB9, ABHD3, ABI2, ABLIM2, ABRAXAS1, AC000123.1, AC002456.1, AC003043.1, AC003092.2, AC004771.2, AC004803.1, AC005019.2, AC005070.3, AC005304.2, AC005307.1, AC005703.4, AC005899.8, AC006148.1, AC006967.3, AC007001.1, AC007223.1, AC007285.2, AC007333.2, AC007496.1,
AC007638.1, AC007655.1, AC008406.2, AC008494.3, AC008991.1, AC009034.1, AC009054.2, AC009097.4, AC009318.4, AC010487.3, AC010745.3, AC011466.1, AC011498.1, AC011933.2, AC011939.3, AC012055.1, AC012213.2, AC012358.1, AC012358.3, AC012456.1, AC015819.2, AC015845.2, AC015912.3, AC015923.1, AC018557.2,
AC018761.2, AC019185.2, AC019197.1, AC019270.1, AC020658.4, AC020703.1, AC021979.2, AC022034.4, AC022145.1, AC022395.1, AC024267.5, AC025257.1, AC025287.2, AC025766.1, AC036222.1, AC040169.3, AC055720.2, AC061975.4, AC068768.1, AC078777.1, AC080078.2, AC087289.2, AC087521.3, AC087623.2, AC087897.2,
AC090115.1, AC090138.1, AC092802.2, AC093382.1, AC093732.2, AC097372.1, AC097382.1, AC100791.3, AC103591.3, AC104083.1, AC104457.2, AC105398.1, AC107241.1, AC108467.1, AC108863.2, AC109462.2, AC110058.1, AC113133.1, AC114321.1, AC114546.2, AC114550.2, AC116158.1, AC116158.2, AC122108.2, AC124066.1,
AC126118.1, AC126768.1, AC126768.2, AC138028.3, AC138123.1, AC241644.1, AC244021.2, AC246680.1, ACAA2, ACACA, ACAD8, ACAP2, ACBD5, ACIN1, ACOX3, ACRBP, ACSL1, ACSM5, ACSM6, ACTR3, ACVR2A, ADAM10, ADAM17, ADAMTS18, ADAMTS7P4,
ADAMTSL4, ADCY2, ADD1, ADD3, ADGRA3, ADGRF1, ADGRG7, ADGRL1-AS1, ADH1B, ADH1C, ADM5, ADNP2, ADPGK, ADSS1, ADTRP, AF001548.1, AF064860.1, AF096876.1, AF213884.3, AF279873.3, AFAP1L1, AFF4, AFG3L2, AFP, AGAP11,
AGAP3, AGBL2, AGBL4, AGO3, AGRN, AHCTF1, AHCYL2, AIP, AK9, AKAP1, AKAP13, AKAP6, AKNAD1, AKR1B1, AKT3, AL020997.2, AL022323.5, AL023806.2, AL024474.2, AL031123.2, AL031772.1, AL049541.1, AL078605.1, AL080276.2, AL080316.1,
AL117339.4, AL121652.1, AL121781.1, AL121790.2, AL132719.1, AL133353.1, AL133481.3, AL133499.1, AL133553.1, AL136964.1, AL137009.1, AL138731.1, AL139002.1, AL139424.1, AL157392.3, AL160291.1, AL162725.2, AL355306.2, AL355803.1, AL356309.2, AL358781.1, AL360268.1, AL512643.1, AL583722.4, AL583804.1,
AL590666.1, AL590723.1, AL606491.1, ALG11, ALYREF, AMBP, ANAPC11, ANAPC13, ANGEL2, ANK2, ANKIB1, ANKRA2, ANKRD10, ANKRD12, ANKRD27, ANKRD28, ANKRD36BP2, ANKRD36C, ANKRD52, ANKS6, ANLN, ANP32AP1, ANTXR1, ANTXR2, ANXA2,
AP000757.2, AP000936.1, AP001007.3, AP001120.1, AP001318.1, AP001628.1, AP001628.2, AP001775.2, AP002383.2, AP003170.3, AP005436.3, AP007216.2, AP1S1, AP4E1, APBB1IP, APBB2, APLF, APLP2, APOL3, APPL2, APTR, AQP4, AQP4-AS1, AQP5, ARAP2,
ARFGAP3, ARFGEF1, ARFRP1, ARHGAP25, ARHGAP26, ARHGDIB, ARHGEF1, ARHGEF12, ARHGEF17, ARHGEF7, ARID1B, ARID4B, ARIH1, ARK2N, ARL5C, ARMC1, ARMC12, ARMC2, ARMC6, ARNT2, ARPC1B, ARRB1, ARSJ, ART3, ART4,
ASAH1, ASB15, ASF1B, ASGR2, ASIC1, ASPH, ASS1P7, ASXL1, ASXL2, ATE1, ATF3, ATF7, ATF7-NPFF, ATF7IP, ATF7IP2, ATG13, ATG7, ATG9B, ATOH7, ATOSBP1, ATP10B, ATP10D, ATP13A2, ATP23, ATP2C2-AS1,
ATP5MC2, ATP5MC3, ATP5MGP3, ATP6AP2, ATP6V0A1, ATP6V1B1, ATP6V1H, ATP7B, ATP8A1, ATRN, ATXN1, ATXN2, ATXN3, AURKA, AXDND1, B4GALNT2, BABAM2, BBS2, BCAP29, BCL2L12, BCL3, BFSP2, BHLHE41, BISPR, BLTP1,
BMERB1, BMI1, BMPR1B, BMS1P3, BNIP2, BNIP3P25, BNIPL, BOD1L1, BPGM, BPIFA1, BRD10, BRD4, BSCL2, BST2, BTAF1, BTBD10, BTK, BTN3A2, BZW1, C10orf88, C11orf24, C11orf40, C15orf61, C16orf89, C17orf75,
C19orf18, C1D, C1orf21, C1S, C2CD5, C2orf72, C3orf38, C3orf85, C8orf58, C9orf40, CA1, CACNB4, CAMK4, CAP1, CAPN2, CAPRIN1, CAPRIN2, CASC2, CASP10, CASP2, CASP8, CASTOR3P, CATSPERD, CBFA2T2, CBLIF,
CBLN2, CBX3P2, CCDC159, CCDC162P, CCDC180, CCDC191, CCDC30, CCDC34, CCDC34P1, CCDC47, CCDC88C, CCDC88C-DT, CCDC91, CCDC93, CCL8, CCM2, CCNB1IP1, CCNC, CCND2, CCND2-AS1, CCNDBP1, CCNJL, CCNK, CCP110, CCT5,
CCT6B, CCT8, CD200R1L, CD276, CD3G, CD55, CD58, CD63, CD81, CDC123, CDC14A, CDC16, CDC27, CDC42EP4, CDC42SE2, CDC5L, CDH7, CDH8, CDHR2, CDK12, CDK14, CDK20, CDK8, CDKN1B, CDKN2A,
CDKN2C, CEACAM19, CEMIP, CENPK, CENPN, CENPS, CENPS-CORT, CENPT, CEP126, CEP192, CEP250, CEP350, CEP43, CEP57, CEP63, CEP76, CEP89, CEPT1, CFAP20DC, CFAP210, CFAP221, CFAP298, CFAP298-TCP10L, CFAP97P1, CFAP99,
CFL1, CFL1P1, CGREF1, CHD3, CHD6, CHL1-AS1, CHRNA7, CHRNB1, CIB1, CILP2, CISH, CLDN12, CLDN6, CLEC16A, CLGN, CLIC5, CLIP1, CLIP4, CLK3, CLN8, CLXN, CMYA5, CNGB1, CNIH3, CNMD,
CNOT8, CNTN1, CNTN5, CNTNAP2, COBL, COG3, COG8, COL11A1, COL16A1, COL1A2, COL20A1, COL27A1, COMMD3, COMMD3-BMI1, COPB1, COPB2, COX6A2, COX7A2, COX7A2L, CPA6, CPAMD8, CPEB4, CPLANE1, CPNE4, CPNE8,
CPT1A, CREB1, CREB3L2, CREBBP, CRTAM, CS, CSF3R, CSNK1G3, CSPG4BP, CSTF1, CTCFL, CTDSP1, CTNNA1, CTPS1, CUL2, CUL4A, CUL9, CYB561A3, CYFIP1, CYLD-AS2, CYP27B1, CYP2A13, CYP2U1, CYP4B1, CYRIB,
DAAM1, DAG1, DAW1, DAZAP1, DCAF5, DCAF8-DT, DCBLD2, DCK, DCPS, DCTN1, DDHD2, DDIT4L, DDX42, DEAF1, DEFB123, DENND1C, DENND2B, DENND4A, DEPDC1, DEPDC5, DERL2, DGCR8, DGKA, DGLUCY, DHCR7,
DHCR7-DT, DHRS11, DHRS7, DHX29, DHX58, DHX8, DIAPH1, DIAPH1-AS1, DIS3L, DKC1, DKKL1, DLG5, DLGAP1-AS5, DLGAP2, DLGAP3, DMRTA1, DMTF1, DMXL1, DNAH11, DNAH14, DNAH5-AS1, DNAJB1P2, DNAJB4, DNAJB7, DNAJC18,
DNTTIP1, DOCK2, DOCK7, DOK1, DPP3P2, DPP8, DRAM2, DRC9, DSCAML1, DTHD1, DTNB, DUS4L, DUSP19, DUSP22, DUT, DYNC2H1, DYNC2LI1, DYRK4, EBAG9, ECHDC1, EDC4, EEF1A1P28, EEF1A1P3, EEF1G, EFCAB3,
EFHD1, EGLN3, EHBP1-AS1, EHBP1L1, EHMT1, EIF2AK3, EIF3B, EIF3E, EIF3EP1, EIF4A3, EIF4B, EIF4ENIF1, EIF4EP4, ELF1, ELF2, ELL2, ELMOD1, ELOA, ELOAP1, ELOVL6, ELOVL7, EMB, EMC1-AS1, EMP3, EMX1,
ENPP2, ENSG00000111671, ENSG00000115239, ENSG00000120709, ENSG00000122043, ENSG00000136315, ENSG00000166748, ENSG00000168630, ENSG00000171570, ENSG00000174840, ENSG00000175841, ENSG00000176857, ENSG00000177770, ENSG00000178636, ENSG00000179038, ENSG00000182257, ENSG00000183514, ENSG00000188314, ENSG00000188850, ENSG00000197099, ENSG00000197912, ENSG00000198738, ENSG00000205794, ENSG00000213104, ENSG00000213170,
ENSG00000213331, ENSG00000213352, ENSG00000213560, ENSG00000213644, ENSG00000213783, ENSG00000214190, ENSG00000214264, ENSG00000214380, ENSG00000214759, ENSG00000214976, ENSG00000215447, ENSG00000215483, ENSG00000216347, ENSG00000216710, ENSG00000218586, ENSG00000218725, ENSG00000220154, ENSG00000220256, ENSG00000220986, ENSG00000221184, ENSG00000223039, ENSG00000223118, ENSG00000223458, ENSG00000223586, ENSG00000223620,
ENSG00000223725, ENSG00000223825, ENSG00000224700, ENSG00000224769, ENSG00000224962, ENSG00000225014, ENSG00000225155, ENSG00000225185, ENSG00000225205, ENSG00000225240, ENSG00000225746, ENSG00000225760, ENSG00000225813, ENSG00000226148, ENSG00000226149, ENSG00000226199, ENSG00000226435, ENSG00000226822, ENSG00000226825, ENSG00000226968, ENSG00000227018, ENSG00000227068, ENSG00000227227, ENSG00000227413, ENSG00000227454,
ENSG00000227540, ENSG00000227710, ENSG00000227907, ENSG00000228415, ENSG00000228956, ENSG00000229093, ENSG00000229287, ENSG00000229849, ENSG00000229918, ENSG00000229931, ENSG00000230021, ENSG00000230415, ENSG00000230551, ENSG00000230913, ENSG00000230958, ENSG00000230990, ENSG00000231150, ENSG00000231188, ENSG00000231302, ENSG00000231310, ENSG00000231516, ENSG00000231550, ENSG00000231802, ENSG00000231926, ENSG00000232389,
ENSG00000232465, ENSG00000232491, ENSG00000232555, ENSG00000232713, ENSG00000233124, ENSG00000233129, ENSG00000233211, ENSG00000233491, ENSG00000233542, ENSG00000233661, ENSG00000233664, ENSG00000233705, ENSG00000233891, ENSG00000233963, ENSG00000233995, ENSG00000233998, ENSG00000234036, ENSG00000234617, ENSG00000234832, ENSG00000234928, ENSG00000234946, ENSG00000235386, ENSG00000235571, ENSG00000235628, ENSG00000235635,
ENSG00000235790, ENSG00000235816, ENSG00000236246, ENSG00000236257, ENSG00000236333, ENSG00000236378, ENSG00000236420, ENSG00000236491, ENSG00000236695, ENSG00000236876, ENSG00000236894, ENSG00000237174, ENSG00000237308, ENSG00000237612, ENSG00000237646, ENSG00000237669, ENSG00000237945, ENSG00000237964, ENSG00000238022, ENSG00000238220, ENSG00000239919, ENSG00000239995, ENSG00000240131, ENSG00000240429, ENSG00000240454,
ENSG00000241103, ENSG00000241411, ENSG00000241473, ENSG00000241535, ENSG00000241990, ENSG00000242314, ENSG00000242337, ENSG00000242507, ENSG00000244009, ENSG00000244247, ENSG00000248238, ENSG00000248426, ENSG00000248682, ENSG00000248740, ENSG00000248766, ENSG00000248929, ENSG00000249051, ENSG00000249069, ENSG00000249096, ENSG00000249098, ENSG00000249149, ENSG00000249312, ENSG00000249689, ENSG00000249772, ENSG00000249844,
ENSG00000250400, ENSG00000250482, ENSG00000250666, ENSG00000250678, ENSG00000250703, ENSG00000250938, ENSG00000251357, ENSG00000251405, ENSG00000251504, ENSG00000251685, ENSG00000253126, ENSG00000253198, ENSG00000253226, ENSG00000253434, ENSG00000253455, ENSG00000253567, ENSG00000253610, ENSG00000253945, ENSG00000254010, ENSG00000254112, ENSG00000254119, ENSG00000254178, ENSG00000254186, ENSG00000254247, ENSG00000254286,
ENSG00000254344, ENSG00000254638, ENSG00000254812, ENSG00000254817, ENSG00000255109, ENSG00000255267, ENSG00000255390, ENSG00000255400, ENSG00000255403, ENSG00000255551, ENSG00000256292, ENSG00000256552, ENSG00000256892, ENSG00000256963, ENSG00000257164, ENSG00000257331, ENSG00000257332, ENSG00000257444, ENSG00000257839, ENSG00000258401, ENSG00000258549, ENSG00000258754, ENSG00000258989, ENSG00000259059, ENSG00000259088,
ENSG00000259148, ENSG00000259160, ENSG00000259191, ENSG00000259572, ENSG00000259725, ENSG00000259905, ENSG00000260235, ENSG00000260455, ENSG00000260475, ENSG00000261333, ENSG00000261672, ENSG00000263460, ENSG00000263846, ENSG00000263963, ENSG00000264246, ENSG00000264340, ENSG00000264845, ENSG00000265008, ENSG00000265798, ENSG00000266844, ENSG00000266978, ENSG00000266984, ENSG00000267314, ENSG00000267322, ENSG00000267332,
ENSG00000267360, ENSG00000267737, ENSG00000267740, ENSG00000268869, ENSG00000268983, ENSG00000269154, ENSG00000269483, ENSG00000269896, ENSG00000270110, ENSG00000270299, ENSG00000270449, ENSG00000270494, ENSG00000270532, ENSG00000270627, ENSG00000270634, ENSG00000270688, ENSG00000270691, ENSG00000270889, ENSG00000270917, ENSG00000270927, ENSG00000271029, ENSG00000271075, ENSG00000271173, ENSG00000271500, ENSG00000271855,
ENSG00000271890, ENSG00000272660, ENSG00000272980, ENSG00000273179, ENSG00000274584, ENSG00000275406, ENSG00000275592, ENSG00000276556, ENSG00000276563, ENSG00000277516, ENSG00000277705, ENSG00000277715, ENSG00000278382, ENSG00000278589, ENSG00000278754, ENSG00000278952, ENSG00000279061, ENSG00000279149, ENSG00000279250, ENSG00000279288, ENSG00000279392, ENSG00000279410, ENSG00000279415, ENSG00000279416, ENSG00000279527,
ENSG00000279628, ENSG00000279635, ENSG00000279655, ENSG00000279670, ENSG00000279708, ENSG00000279829, ENSG00000279925, ENSG00000280060, ENSG00000280148, ENSG00000280159, ENSG00000280173, ENSG00000280326, ENSG00000280338, ENSG00000280443, ENSG00000280675, ENSG00000281446, ENSG00000281635, ENSG00000282933, ENSG00000283141, ENSG00000283220, ENSG00000283412, ENTPD5, EP300, EPB41L1, EPB41L3,
EPIC1, EPN1, EPS15-AS1, EPS8L1, EPS8L3, ERBB3, ERC1, ERC2, ERCC4, ERCC6L2, ERGIC3, ERH, ERI3-IT1, ESPL1, ESPN, ESRP1, ESYT2, ETS1, ETS1-AS1, EVL, EXOC3, EXOC4, EXOSC8, EXT2, EZH2,
FAAP100, FAAP24, FAF1, FAF2, FAM110A, FAM110B, FAM111B, FAM117B, FAM135B, FAM13C, FAM168A, FAM170B, FAM174B, FAM222A, FAM32A, FAM47E, FAM86C1P, FAM91A1, FANCA, FANCD2OS, FANCI, FAP, FAS, FAT4, FAXC,
FBLN5, FBXL17, FBXL5, FBXO5, FBXW2, FBXW7, FBXW7-AS1, FCF1P5, FCMR, FCSK, FDFT1, FEZ2, FGD3, FGD4, FGFBP2, FGFR4, FHIP1A, FICD, FIG4, FKBP4, FKTN, FLACC1, FLVCR2, FMN1, FMO8P,
FNTA, FOCAD, FOXG1, FOXK2, FOXP1, FRMD6, FRRS1, FSHR, FSIP1, FSTL1, FUBP1, FUZ, FXYD6, FXYD6-FXYD2, FYB1, FYN, G6PD, GABBR2, GABRA6, GALC, GALNS, GALNT11, GALNT3, GALNT9, GAPDH,
GARNL3, GAS2L3, GATM, GBA1, GBF1, GCA, GCOM1, GDAP1, GDE1, GDPD4, GDPGP1, GGA1, GGH, GGPS1, GINM1, GIPR, GLB1L2, GLO1, GLP2R, GLRA3, GLT1D1, GLTPD2, GLULP1, GMFB, GMPR2,
GMPS, GMPSP1, GNAI2, GNG3, GNG4, GNPDA2, GNPTAB, GOLM2, GOLPH3L, GORASP2, GPA33, GPBP1L1, GPD2, GPI, GPNMB, GPR79P, GPRASP3, GPRC5D-AS1, GPX4, GRAMD1A, GRAMD2A, GREB1L, GRHPR, GRIN3A, GRM6,
GRM7, GRTP1, GSDMC, GSDME, GSKIP, GSTA12P, GSTZ1, GTF3C6, GTPBP3, GUCA2B, GULP1, GVQW3, GYG2P2, H2AC1, H2AZ1, H3P15, H4C4, HABP4, HAGHL, HARBI1, HAUS8P1, HCK, HCN1, HDAC1, HDAC4,
HDAC7, HDHD2, HDLBP, HECTD1, HECTD3, HECW1, HELB, HERC1, HERC4, HERC5, HEXB, HGFAC, HHAT, HID1, HIPK1, HIST1H3B, HIST2H2BB, HIVEP2, HMBS, HMGB2, HMGCLL1, HMGCR, HMGN1P16, HNRNPA1, HNRNPAB,
HOXB-AS3, HPN, HSD17B11, HSD3BP2, HSPA4L, HSPA9, HTR2B, HTRA4, IAPP, ICAM4, ICE2P2, ICMT, IDH3A, IDI2, IFT140, IFT74, IGFBP2, IGHV1-2, IGLL5, IGLV3-16, IGLV6-57, IK, IKBKG, IL18, IL18R1,
IL1R2, IL1RAP, IL2RA, IL33R, IL34, IL6R, IL7, IL7R, ILRUN, ING3, INPPL1, INTS6, INTS9, IPO11, IQCE, IQCH-AS1, IQCJ, IQCJ-SCHIP1, IRAG2, IRF3, IST1, ISY1, ITFG1, ITGA2, ITGA2-AS1,
ITGAV, ITGB7, ITM2A, ITPR1, ITPR2, ITSN1, JADE2, JAM2, JTBP1, KANK1, KANK1-AS1, KARS1, KAT7, KCNAB2, KCNH8, KCNJ15, KCNK15, KCNMB1, KCNMB3, KCNT1, KDM1B, KDM5A, KDM6A, KIAA0753, KIAA1586,
KIDINS220, KIF6, KIFC1, KIN, KLHDC4, KLHL2, KLHL26, KLHL27, KLHL28, KLHL7, KLK15, KLKP1, KNTC1, KPNA5, KPNA6, KPNB1, KPNB1-DT, KRT18, KRT18P38, KRT18P66, KRT6A, KRT8P22, KRTAP12-2, KRTAP13-5P, KRTAP20-3,
L3MBTL3, LAMA4, LAMB2, LAMTOR5-AS1, LARP1B, LARS2, LATS2, LCK, LCMT1, LCN15, LDAH, LDHA, LDLR, LDLRAD4, LETM1, LGI1, LHX9, LIF, LIG1, LILRA1, LILRA2, LIMS1, LIN7A, LINC00051, LINC00308,
LINC00343, LINC00550, LINC00613, LINC00635, LINC00687, LINC00877, LINC00879, LINC00971, LINC01015, LINC01047, LINC01095, LINC01142, LINC01206, LINC01215, LINC01322, LINC01336, LINC01395, LINC01479, LINC01516, LINC01584, LINC01602, LINC01603, LINC01623, LINC01637, LINC01745,
LINC01770, LINC01871, LINC01898, LINC01931, LINC02017, LINC02074, LINC02230, LINC02231, LINC02288, LINC02325, LINC02363, LINC02371, LINC02391, LINC02410, LINC02473, LINC02481, LINC02509, LINC02535, LINC02682, LINC02840, LINC02863, LINC02953, LINC02985, LINC02997, LINC03111,
LIPT2, LLGL2, LMAN2L, LMO7, LNCARSR, LNCTAM34A, LOC100128833, LOC100129847, LOC100130881, LOC100419572, LOC100419960, LOC100421387, LOC101927018, LOC101927141, LOC101927513, LOC101928008, LOC101928894, LOC102724323, LOC105371899, LOC105372747, LOC105373888, LOC105377480, LOC105379224, LOC107985126, LOC107986749,
LOC112267969, LOC124900174, LOC124900193, LOC124900399, LOC124900423, LOC124900447, LOC124901449, LOC124902105, LOC124902827, LOC124905269, LOC124909383, LOC128071543, LOC154449, LOC645405, LONP1, LOXL1-AS1, LOXL3, LPAR1, LPCAT1, LPCAT2, LPIN1, LRATD2, LRCH3, LRP8, LRRC15,
LRRC24, LRRC28, LRRC37A16P, LRRC37A3, LRRC41, LRRC74B, LRRC8B, LRRIQ1, LRSAM1, LSAMP, LTA4H, LTBP3, LTC4S, LUC7L3, LY86-AS1, LYSMD3, LYST, LZTS3, MACF1, MACROH2A1, MAD2L1, MALAT1, MAN1B1, MAN2A1, MANCR,
MAP2K3, MAP7D2, MAPK1IP1L, MAPK8IP2, MAPK9, MAPKAP1, MAPKAPK3, MARCHF7, MARCOL, MARK3, MAST1, MATR3, MAU2, MBTPS1, MC1R, MCM3, MCUB, MDS2, MED21, MED24, MED25, MEF2A, MEG3, MEGF11, MESP2,
MET, METAP1, Metazoa_SRP, METTL15, METTL5, METTL6, MFN1, MFSD1, MGA, MGAT4A, MGRN1, MICAL3, MID1, MIER3, MIPOL1, MIR137HG, MIR1910, MIR1915, MIR1915HG, MIR204, MIR3609, MIR3661, MIR3678, MIR3920, MIR3941,
MIR4306, MIR4316, MIR4320, MIR4458HG, MIR4472-2, MIR4494, MIR4512, MIR4636, MIR4667, MIR4673, MIR4798, MIR486-1, MIR486-2, MIR493, MIR504, MIR548A2, MIR548E, MIR548F1, MIR548I1, MIR576, MIR587, MIR6077, MIR6130, MIR7157, MIR7159,
MIR8054, MIR8083, MIR8086, MIR8087, MIR9-1HG, MIS12, MLF2, MLPH, MMP28, MNMIP1, MOB1AP1, MON2, MPC1, MPPED1, MPV17L2, MROH7, MRPL13, MRPL18, MRPL22, MRPL35, MRPL42, MRPL51, MRPL53P1, MRPL9, MRPS15,
MRPS16, MRPS31, MSRA, MTA3, MTATP6P19, MTCL1, MTCO1P48, MTCO2P19, MTCO3P12, MTCO3P45, MTCYBP22, MTDH, MTERF4, MTF2, MTFR1, MTHFD2, MTHFD2L, MTND1P7, MTND2P38, MTND3P17, MTND4LP17, MTND4LP9, MTND4P24, MTND5P11, MTUS1,
MUC5B, MUS81, MVB12A, MVP, MXD3, MYADM, MYEF2, MYG1-AS1, MYH9, MYO10, MYO1B, MYOF, MYOZ3, MZB1, NAALADL2-AS3, NADK, NADK2, NAP1L4, NAPB, NARS2, NBAS, NBEAL1, NBN, NCAM2, NCAPD2,
NCAPD3, NCKAP1, NCOA1, NCOA4, NCOA7, NCSTN, NDC80, NDFIP1, NDUFA11, NDUFA2, NDUFB9, NDUFB9P1, NEB, NEBL, NECTIN1, NEDD8, NEDD8-MDP1, NEIL1, NEK10, NEMP1, NEXN, NIPBL, NKD1, NKTR, NLK,
NLRC3, NLRX1, NOP58, NOS3, NPAS3, NPFFR2, NPM1, NPM2, NR1D2, NR1H3, NR2C1, NR3C1, NREP-AS1, NSD2, NSD3, NSMCE2, NT5C, NTAN1P3, NTM, NUAK1, NUBPL, NUCB1, NUCB2, NUCKS1, NUDT7,
NUP133, NUP155, NUP205, NUP50P4, NUP98, NWD1, NXF5, OAZ3, OBSCN, OBSL1, ODAD1, ODF1, ODF2L, OGA, OMA1, OR10T1P, OR11A1, OR11G1P, OR13C7, OR14K1, OR1L8, OR2AF1P, OR2M4, OR2T6, OR4A3P,
OR4K5, OR52S1P, OR5M1, OR5T3, OR6P1, OR8B5P, OR8G1, OR9A4, ORAI1, ORC2, OSBPL10, OSBPL3, OSGEPL1, OSGEPL1-AS1, OSTN-AS1, OTUD4, OTUD7A, OXA1L, OXA1L-DT, P2RY12, P2RY2, P3H3, P3H4, PABPC4, PACRGL,
PACSIN2, PAG1, PAK2, PAQR4, PARAIL, PARD3B, PARD6B, PARP10, PARP2, PARP6, PARP8, PARVB, PAX6, PAXBP1, PBRM1, PBX1, PCBP1-AS1, PCCB, PCDH15, PCDHB17P, PCF11, PCSK1, PCSK7, PDCD10, PDE4D,
PDE8B, PDXDC1, PDZK1IP1, PDZPH1P, PDZRN3, PEBP1, PEX2, PGAM5, PGAP2, PGM3, PHKA2, PHLDA1, PHLDB2, PHLPP1, PHLPP2, PHOSPHO1, PHOSPHO2, PHPT1, PI4K2B, PIAS2, PIK3C2B, PIK3C3, PIP5K1A, PKD2L1, PKD2L2,
PKMYT1, PKN1, PKN2, PKN2-AS1, PKP4, PLA2G4C-AS1, PLAA, PLAC8, PLAG1, PLAT, PLCD1, PLEKHA5, PLEKHG1, PLEKHG3, PLK1, PLTP, PNLDC1, PNRC2, POFUT2, POLB, POLD3, POLN, POLQ, POLR1B, POLR2B,
POMGNT1, POMT2, POR, POU2AF2, POU5F1P6, PP12613, PPFIBP1, PPFIBP2, PPIAP63, PPM1AP1, PPM1D, PPM1E, PPM1L, PPP1CC, PPP1R7, PPP2CA, PPP2R2A, PPP2R2B, PPP2R3A, PPP2R5A, PPP2R5D, PPP5C, PPWD1, PRELID3B, PRICKLE2-AS3,
PRKCB, PRKCE, PRKCH, PRKCSH, PRLHR, PRMT1, PRMT8, PROCR, PRORSD1P, PRPF8, PRPSAP2, PRR23C, PRR5L, PRRC2A, PRSS21, PRSS58, PRXL2A, PSMD1, PSMD11, PSMD14-DT, PSMD5, PSME2P6, PSMF1, PSMG4, PSTK,
PTAR1, PTEN, PTGDR2, PTGIS, PTH, PTK2, PTK7, PTP4A1, PTPN4, PTPN6, PVT1, PWP1, PXYLP1, PYROXD1, QPCT, R3HDM1, R3HDM2, R3HDM2P2, RAB11A, RAB11FIP2, RAB33A, RAB33B, RAB33B-AS1, RAB3GAP1, RAB3IP,
RAB4B, RABAC1, RABGAP1, RABGGTB, RACGAP1, RAD51C, RAD52, RAG1, RALY, RALYL, RANBP1, RAPGEFL1, RASGEF1B, RASSF4, RASSF5, RBAK, RBAK-RBAKDN, RBBP7, RBL2, RBM17, RBM19, RBM39, RBM4B, RBP7, RBPMS2,
RCE1, RDM1, RDX, REEP5, RERE, RESP18, REV1, REV3L, REXO2, RFESD, RFFL, RGCC, RGL2, RGS22, RHBDL1, RHOH, RHOQ, RIBC2, RIC8B, RIIAD1, RIMKLB, RIMS2, RIOK3P1, RIOX2, RMP64,
RN7SKP169, RN7SKP178, RN7SKP3, RN7SKP55, RN7SKP66, RN7SL283P, RN7SL305P, RN7SL310P, RN7SL370P, RN7SL415P, RN7SL432P, RN7SL456P, RN7SL47P, RN7SL771P, RNA5SP150, RNA5SP156, RNA5SP157, RNA5SP195, RNA5SP211, RNA5SP274, RNA5SP278, RNA5SP279, RNA5SP322, RNA5SP326, RNA5SP436,
RNA5SP454, RNA5SP497, RNA5SP55, RNF10, RNF114, RNF130, RNF145, RNF14P3, RNF167, RNF2, RNF213, RNF25, RNF8, RNPC3-DT, RNU1-119P, RNU1-18P, RNU1-22P, RNU12, RNU2-24P, RNU4-2, RNU4-60P, RNU4-76P, RNU5A-2P, RNU6-1017P, RNU6-1032P,
RNU6-1102P, RNU6-1154P, RNU6-1310P, RNU6-185P, RNU6-201P, RNU6-271P, RNU6-323P, RNU6-332P, RNU6-344P, RNU6-403P, RNU6-424P, RNU6-436P, RNU6-452P, RNU6-525P, RNU6-565P, RNU6-574P, RNU6-603P, RNU6-634P, RNU6-637P, RNU6-658P, RNU6-711P, RNU6-745P, RNU6-807P, RNU6-820P, RNU6-847P,
RNU6-938P, RNU6-943P, RNU6-946P, RNU7-169P, RNU7-180P, RNU7-187P, RNU7-40P, RNVU1-26, RNY1P14, RO60, ROBO2, ROBO3, RPE65, RPL10P11, RPL12P40, RPL12P8, RPL17P23, RPL18, RPL18A, RPL21, RPL21P105, RPL21P130, RPL21P16, RPL21P7, RPL27A,
RPL28, RPL31P22, RPL31P9, RPL35P1, RPL36AP27, RPL5P21, RPL6, RPL6P1, RPL6P26, RPL7AP24, RPL7AP57, RPL7L1, RPL7L1P10, RPL7P49, RPL9P22, RPLP1P10, RPPH1-3P, RPS10P5, RPS11P5, RPS15AP23, RPS15AP34, RPS15AP6, RPS15P2, RPS17P13, RPS17P5,
RPS23P2, RPS27AP5, RPS27P28, RPS28P8, RPS29P25, RPS2P13, RPS2P16, RPS2P31, RPS2P5, RPS2P8, RPS3AP28, RPS4XP19, RPSA, RPSAP54, RPTOR, RRBP1P1, RSAD1, RSAD2, RSBN1L, RSRC2, RTKN, RTN4IP1, RTTN, RUNX2, RWDD4,
RXYLT1, RYR3, SAAL1, SATB1, SAXO1, SAXO6, SCAPER, SCARNA17, SCD, SCEL, SCFD1, SCG5, SCGB1A1, SCHIP1, SCIN, SCLY, SCMH1, SCN2B, SCN4B, SCO1, SCOC, SCRIB, SDHA, SDHAP4, SDHB,
SDR42E1P5, SDR9C7, SDS, SEC24B-AS1, SELENOP, SELENOT, SEMA4A, SEMA4C, SEPTIN11, SEPTIN4, SEPTIN4-AS1, SERP1, SERPINC1, SERTAD3, SESN1, SETD3, SETD5, SF3B1, SFTA1P, SFTA2, SGIP1, SGSM2, SH2B3, SH2D1A, SH2D5,
SH3BGR, SH3D19, SH3PXD2A-AS1, SH3RF2, SHANK2, SHCBP1, SHPRH, SIAE, SIK3, SIL1, SIN3A, SIRT5, SIVA1, SKAP1-AS2, SKAP2, SKIC3, SKIC8, SKP1, SLC12A2, SLC19A4P, SLC25A11, SLC25A26, SLC25A28, SLC25A36, SLC25A44,
SLC2A9-AS1, SLC30A1, SLC35F5, SLC36A1, SLC38A1, SLC38A11, SLC38A9, SLC39A4, SLC39A9, SLC49A3, SLC4A5, SLC51A, SLC52A1, SLC7A11-AS1, SLC7A5-AS1, SLC7A6, SLC9A7, SLCO5A1, SLCO5A1-AS1, SLF1, SLX4, SMAD3, SMAD4, SMARCA5, SMARCD3,
SMCHD1, SMCO4, SMIM10L1, SMIM2-AS1, SMIM36, SMIM43, SMOC1, SMPD1, SMTNL2, SMYD3, SNAPC5, SNF8, SNHG31, SNORA50D, SNORA56, SNORA62, SNORA72, SNORA74, SNORD101, SNORD105B, SNORD113-9, SNORD114-30, SNORD114-9, SNORD115-28, SNORD116-27,
SNORD63B, SNORD70B, SNRNP27, SNRPA1, SNX11, SOCS5P3, SOD2, SOX5-AS1, SPAG4, SPAG9, SPAM1, SPATA13, SPATA31D5P, SPATA7, SPC25, SPG21, SPHK2, SPINT3, SPMIP1, SPMIP5, SPMIP6, SPNS2, SPOCK2, SPON1, SPTBN4,
SPTLC2, SREBF2, SRGAP3, SRP68, SRRM2, SRSF1, SRSF10, SRSF4, SSBP2, SSPN-AS1, SSR1P1, ST18, ST3GAL2, ST3GAL5, ST3GAL6, STAB2, STARD3, STAT3, STIM1, STING1, STIP1, STK10, STK24, STK31, STK36,
STRBP, STRN3, STX12, STX6, STXBP5-AS1, STYK1, SULF1, SULF2, SUN1, SUPT3H, SVIP, SYNPR, SYT5, TAB2, TAF15, TAF1B, TAFA2, TAGAP, TAL1, TANGO2, TAPBPL, TASOR2, TATDN1, TBC1D1, TBC1D15,
TBC1D16, TBC1D23, TBC1D4, TBC1D8, TBL1XR1, TBL1YP1, TBX15, TBX5, TC2N, TCEA2, TCEAL9, TCF12, TCF4, TCF7, TCF7L2, TCHP, TCP1, TEC, TECPR1, TECRL, TECTA, TEFM, TENM2, TEP1, TESK1,
TEX41, TEX51, TEX56P, TEX9, TGM4, THADA, THAP2, THAP7, THAP7-AS1, THBS3-AS1, THOC7, THOP1, THSD7A, THUMPD1, THUMPD3-AS1, TIFA, TIMM23B, TIMM29, TJP3, TLCD3B, TLE2, TLE4, TLK2, TLR10, TMBIM1,
TMBIM4, TMC8, TMCO4, TMED5, TMED6, TMEM102, TMEM132C, TMEM161B, TMEM165, TMEM167A, TMEM183A, TMEM192, TMEM204, TMEM216, TMEM220-AS1, TMEM229B, TMEM231, TMEM243, TMEM266-AS1, TMEM269, TMEM68, TMEM69, TMEM71, TMPRSS11F, TMPRSS11GP,
TMX3, TNFRSF17, TNIP3, TNKS, TNS1, TOGARAM1, TOM1, TOMM40L, TP53BP2, TPM1, TPM4, TPP2, TPRG1, TPT1, TPTEP1, TRAC, TRAF3, TRAFD1, TRAIP, TRAJ35, TRAPPC3L, TRAPPC8, TRAV10, TRGC2, TRIM11,
TRIM25, TRIM29, TRIM3, TRIM56, TRIM65, TRIM69, TRIM80P, TRIOBP, TRIP12, TRIP13, TRPC6, TRPM1, TRPM8, TRRAP, TSPAN4, TSPAN8, TTC21B, TTC24, TTC27, TTC39C, TTC39C-AS1, TTC39CP1, TTC41P, TTK, TUBA1A,
TUBAP4, TUBD1, TULP2, TXN, TXNL1, TXNL4B, U2SURP, U47924.2, UACA, UBAC2, UBAP1L, UBASH3B, UBE2D3, UBE2J2, UBE4B, UBIAD1, UBL7, UBQLN1, UBXN4, UCHL5, UGP2, UGT1A1, ULBP2, ULK1, UMODL1,
UNG, UPF1, UQCRB, UQCRH, UROD, UROS, USH2A-AS2, USP19, USP29, USP33, USP34, USP45, USP7, UTP15, UTRN, UVSSA, VAMP4, VCAN, VDR, VILL, VMAC, VN1R38P, VPS13B, VPS13D, VPS29,
VPS37B, VPS41, VPS51, VPS53, VRK1, VSIG1, VSIG10, VSIR, VSTM2A, VWA1, VWA8, WASHC5, WDR19, WDR31, WDR41, WDR73, WEE2, WNT5A-AS1, WNT8A, WWC2, XCL1, XG, XPNPEP3, XPO1, XPO7,
XPR1, XRCC4, XRN1, YARS1, YLPM1, YWHAE, Y_RNA, Z93241.1, Z94721.1, ZACN, ZBED11, ZBED2, ZBED5-AS1, ZBTB16, ZBTB17, ZBTB2, ZBTB20, ZBTB20-AS5, ZBTB25, ZBTB35, ZBTB38, ZC3H7A, ZC3HC1, ZCCHC14, ZCWPW2,
ZDHHC1, ZDHHC11, ZDHHC16, ZDHHC17, ZEB1, ZEB1-AS1, ZEB2, ZER1, ZFAND2A, ZFAND2A-DT, ZFC3H1, ZFHX4, ZIC1, ZKSCAN2, ZKSCAN2-DT, ZNF133, ZNF174, ZNF213-AS1, ZNF263, ZNF311, ZNF320, ZNF347, ZNF383, ZNF385B, ZNF402P,
ZNF444, ZNF445, ZNF451, ZNF514, ZNF518A, ZNF528, ZNF574, ZNF584, ZNF585B, ZNF610, ZNF639, ZNF641, ZNF644, ZNF648, ZNF655, ZNF672, ZNF700, ZNF713, ZNF775, ZNF776, ZNF808, ZNF816, ZNF816-ZNF321P, ZNF827, ZNF830,
ZNF833P, ZNF852, ZNF862, ZNF91, ZNHIT2, ZSCAN32, ZSCAN5A, ZSWIM2, ZSWIM8, ZYG11B, ZZEF1
